Transcription factor: NUPR1 (nuclear protein 1, transcriptional regulator)
Species: Homo sapiens
Database: TFLink, small- and large-scale evidence

Targets (5):
BCL2L1 CDKN1A EP300 MSL1 TP53
